Curated Gene Ontology annotations of one organism
Evidence codes: ISS sequence or structural similarity

L-tryptophan catabolic process (biological process, GO:0006569)
- kynA (Tryptophan 2,3-dioxygenase): involved in, ISS
- kynB (Kynurenine formamidase): involved in, ISS

L-tryptophan 2,3-dioxygenase activity (molecular function, GO:0004833)
- kynA: enables, ISS

arylformamidase activity (molecular function, GO:0004061)
- kynB: enables, ISS

heme binding (molecular function, GO:0020037)
- kynA: enables, ISS

protein homodimerization activity (molecular function, GO:0042803)
- hemF (Oxygen-dependent coproporphyrinogen-III oxidase): enables, ISS

transaldolase activity (molecular function, GO:0004801)
- tal (Transaldolase): enables, ISS

Organism: Burkholderia lata
